GO term: vesicle-mediated cholesterol transport
Species: Macaca mulatta
Database: Gene Ontology annotations
Description: The directed movement of cholesterol, cholest-5-en-3-beta-ol, or cholesterol-containing compounds, by membrane-bounded vesicles.
Identifier: GO:0090119
Parent terms: is a vesicle-mediated transport; is a cytosolic transport; is a intracellular cholesterol transport
Child terms with annotated genes: endosome to lysosome transport of low-density lipoprotein particle (1)
Aspect: biological process
Evidence codes: IEA electronic annotation

Genes annotated directly: involved in, IEA (5):
PIP4K2A, VPS52, VPS53, VPS54, VPS51

Further genes annotated to more specific terms (1):
TPCN2
